CBFA2T3 (CBFA2/RUNX1 partner transcriptional co-repressor 3)
Homo sapiens, ChIP-Atlas target genes

Method: ChIP-seq peaks within 1 kb of the transcription start site, averaged over public experiments; at most 1,000 genes are listed

Genes ranked by mean peak score (299):
CSAG3, CRYBB2, BAIAP2L2, PAXBP1, ZMYM3, MDGA1, KCNIP4, NAV3, CMSS1, SLITRK3, HOXB13, CPLX2, WT1, BCL9, BRWD3, MECOM, ELMOD1, CST9, IGFL2, SOX5, TYR, SHOX2, TNRC6A, ELAVL2, SPDYE14,
SPDYE10, SPATA13, PLA2G7, PABPC5, LDB2, INTS5, STX6, SNX16, ELAPOR1, CFAP276, NPAS3, ZNF462, RBFOX3, OR10D3, CACNG2, SLC35F3, AIFM2, MEIS3, KCNIP3, COL6A1, KRTAP9-6, QRFPR, FGF13, ZBTB20, RAPGEF2,
IL1R2, KLK14, GABRA2, CELF2, BASP1, IGSF5, TRPC5, RTL4, MEIS2, RFTN2, BCL6, CELF4, RYR3, MTRNR2L2, ATAD3C, HOXC8, HMGA2, KDELR1, CES3, GBA1, PDE1A, RGPD2, RGPD1, PPP2R2C, OR10G9,
FOXN1, MTRNR2L8, FAIM, MAP3K12, UGT3A2, NPY4R, FAM241A, YJU2, PRMT8, OR7G3, GABRA4, PRDM6, NDP, CXXC4, HTR3D, TNR, ZNF493, VWA5B1, NR2F1, KCNN3, FLI1, KRTAP23-1, GABRA3, RHOC, CACNG7,
CYSLTR2, F2RL3, SEMA3A, PHYH, NALF1, SPATA31J1, SDE2, ARHGAP6, OPTN, CCDC3, STXBP5, PPP1R16B, ARAP1, GLIPR1, APCDD1L, ACTN2, IFNE, NFIA, LCK, TMEM255B, PROX1, VASN, NIBAN3, BRINP3, TENM2,
LST1, LMOD1, SOX8, LMF1, CCKBR, NRN1, CNPY1, UNC13D, PDE4B, MRPL34, KLK5, IGLL1, ZNF827, MTRNR2L9, ERAP1, DLG2, NINJ2, IZUMO2, ARHGAP4, PRR5, SNX21, RIPOR2, GMNC, EVX2, RFLNA,
TSPAN32, SPRY3, C11orf21, HDAC1, NPHS1, RAP1A, LYL1, ZSWIM2, LAMA1, MAP1S, CYB561, MTRNR2L10, CYP4F11, RAC2, LIMS2, NRXN1, GFRA1, DNAJB2, TBX15, FERMT3, ANPEP, TNFRSF4, NAPA, RGS7, OPCML,
OLIG2, ACKR1, GPR174, ADORA2A, ZBTB18, BTN2A2, DENND4B, OCSTAMP, ALDH3B1, SH3BP2, PCNX2, SPACA6, EDNRB, RHOBTB2, PTPN7, KRTAP5-8, SSTR3, PLCB1, MYBPH, SEC14L1, PGA4, SV2C, MOGS, ILF2, HNF4G,
SPACDR, RICTOR, TLR9, CSF2RB, LOC102724265, MDM4, ZFHX3, RPH3A, MAMLD1, KLK10, FOXS1, BCL11A, AGT, LGR6, CFLAR, JUP, TAP1, RPL26, EDIL3, DGKI, CNTNAP4, CLEC12B, ALX4, PTCRA, TMEM210,
RNF44, PGA5, ROBO4, GRM4, GMFB, EFHB, PPCDC, PLEC, CHCT1, IL2RB, KLK6, CBFA2T3, SACK1A, BTC, CASC3, TTYH3, DBNDD1, NAA80, HYAL3, EEF1A1, SH2D3C, NADK, RASSF1, SIPA1, TIPE1,
TBC1D10C, GSG1L, RIPOR3, NCF4, USP33, UROD, TREML2, ITGAL, DFFB, CEP104, P2RX1, CACUL1, JUND, JAZF1, CALR, SPN, SHOC2, BBIP1, FAM178B, CARHSP1, UBFD1, TMC8, EARS2, TNNI2, TBL3,
RPS6KA1, WNT10B, CHD4, TEKTIP1, KRTAP5-7, IL3RA, IQGAP2, WDR74, SEPTIN9, SPDYC, PFDN4, NOS3, ANKRD18B, LY6E, MICOS10-NBL1, MICOS10, CPXM1, CDK6, ATP2A3, ADCY4, TRIM8, EVL, GNB3, KCNK17
